Organism: Sus scrofa
Source: Gene Ontology annotations
Aspect: molecular function
Evidence codes: IBA biological aspect of ancestor; IEA electronic annotation

Genes annotated directly (2):
- NAA15 (N-alpha-acetyltransferase 15, NatA auxiliary subunit): enables, IBA
- NAA25 (N-alpha-acetyltransferase 25, NatB auxiliary subunit): enables, IBA

Genes annotated directly: enables, IEA (5):
BCAS3, FNTA, FNTB, NUPR1, PDCD5

GO term: acetyltransferase activator activity
Binds to and increases the activity of an acetyltransferase, an enzyme which catalyzes the transfer of an acetyl group to an acceptor molecule.
Identifier: GO:0010698
Synonyms: acetyltransferase stimulator activity
Parent terms: is a enzyme activator activity
